GO term: microtubule cytoskeleton
Species: Danio rerio
Database: Gene Ontology annotations
Description: The part of the cytoskeleton (the internal framework of a cell) composed of microtubules and associated proteins.
Identifier: GO:0015630
Parent terms: is a cytoskeleton
Child terms with annotated genes: manchette (2); microtubule organizing center (297); spindle (141); microtubule (129); microtubule associated complex (76)
Aspect: cellular component
Further genes annotated only to more specific terms: 456
Evidence codes: IBA biological aspect of ancestor; IDA direct assay; IEA electronic annotation; ISS sequence or structural similarity

Genes annotated directly (6):
- dclk2a (doublecortin like kinase 2a): located in, IDA PMID:17498644
- gapdh (glyceraldehyde-3-phosphate dehydrogenase): located in, ISS
- ppp1r42 (protein phosphatase 1, regulatory subunit 42): located in, ISS
- shtn1 (shootin 1): located in, ISS
- spast (spastin): colocalizes with, ISS
- ttll3 (tubulin tyrosine ligase-like family, member 3): is active in, IBA | located in, ISS

Genes annotated directly: is active in, IBA (30):
- agbl2 (AGBL carboxypeptidase 2)
- agbl5 (AGBL carboxypeptidase 5)
- agtpbp1 (ATP/GTP binding carboxypeptidase 1)
- arl3a (ARF like GTPase 3a)
- arl3b (ARF like GTPase 3b)
- ccser2b (coiled-coil serine rich protein 2b)
- map2 (microtubule-associated protein 2)
- mast1a (microtubule associated serine/threonine kinase 1a)
- mast1b (microtubule associated serine/threonine kinase 1b)
- mast2 (microtubule associated serine/threonine kinase 2)
- mast3a (microtubule associated serine/threonine kinase 3a)
- mast3b (microtubule associated serine/threonine kinase 3b)
- mastl (microtubule associated serine/threonine kinase-like)
- pafah1b1a (platelet-activating factor acetylhydrolase 1b, regulatory subunit 1a)
- pafah1b1b (platelet-activating factor acetylhydrolase 1b, regulatory subunit 1b)
- septin12 (septin 12)
- septin15 (septin 15)
- septin2 (septin 2)
- septin3 (septin 3)
- septin5b (septin 5b)
- septin6 (septin 6)
- septin8a (septin 8a)
- septin8b (septin 8b)
- septin9b (septin 9b)
- si:ch211-266i6.3 (si:ch211-266i6.3)
- si:ch211-282j17.13 (si:ch211-282j17.13)
- si:ch211-285c6.1 (si:ch211-285c6.1)
- si:ch73-170d6.2 (si:ch73-170d6.2)
- si:dkey-88n24.11 (si:dkey-88n24.11)
- zgc:63587 (zgc:63587)

Genes annotated directly: located in, IEA (25):
- apc (APC regulator of WNT signaling pathway)
- apc2 (APC regulator of WNT signaling pathway 2)
- cep43 (centrosomal protein 43)
- cibar1 (CBY1 interacting BAR domain containing 1)
- cimip2b (ciliary microtubule inner protein 2B)
- cimip2c (ciliary microtubule inner protein 2C)
- clip1a (CAP-GLY domain containing linker protein 1a)
- clip1b (CAP-GLY domain containing linker protein 1b)
- clip2 (CAP-GLY domain containing linker protein 2)
- dst (dystonin)
- enkd1 (enkurin domain containing 1)
- enkur (enkurin, TRPC channel interacting protein)
- kif2a (kinesin family member 2a)
- map7b (microtubule-associated protein 7b)
- map7d1a (MAP7 domain containing 1a)
- map7d2b (MAP7 domain containing 2b)
- prc1b (protein regulator of cytokinesis 1b)
- prc2 (protein regulator of cytokinesis 2)
- si:ch73-281i18.3 (si:ch73-281i18.3)
- si:ch73-281i18.4 (si:ch73-281i18.4)
- ttbk1a (tau tubulin kinase 1a)
- ttbk1b (tau tubulin kinase 1b)
- ttbk2a (tau tubulin kinase 2a)
- ttbk2b (tau tubulin kinase 2b)
- tubgcp6 (tubulin gamma complex component 6)

Genes annotated directly: is active in, IBA | located in, IEA (7):
map7a map7d1b map7d2a map7d3 tekt1 tekt3 tekt4
